GO term: establishment of meiotic spindle localization
Species: Mus musculus
Database: Gene Ontology annotations
Description: The cell cycle process in which the directed movement of the meiotic spindle to a specific location in the cell occurs.
Identifier: GO:0051295
Synonyms: establishment of meiotic spindle localisation; meiotic spindle positioning; spindle positioning involved in meiotic cell cycle
Parent terms: is a establishment of spindle localization; is a meiotic cell cycle process
Child terms with annotated genes: establishment of meiotic spindle orientation (4)
Aspect: biological process
Evidence codes: IBA biological aspect of ancestor; IDA direct assay; IEA electronic annotation; IMP mutant phenotype; ISO sequence orthology

Genes annotated directly (4):
- Fmn2 (formin 2): involved in, IMP PMID:12447394; IMP PMID:21620703
- Myh9 (myosin, heavy polypeptide 9, non-muscle): acts upstream of or within, IDA (occurs in oocyte) PMID:9725909
- Spire1 (spire type actin nucleation factor 1): involved in, IMP PMID:21620703; IBA; ISO
- Spire2 (spire type actin nucleation factor 2): involved in, IMP PMID:21620703; IBA; IEA; ISO

Further genes annotated to more specific terms (4):
Mos, Ska1, Ska2, Ska3
